GO term: flavin adenine dinucleotide binding
Species: Caenorhabditis elegans
Database: Gene Ontology annotations
Description: Binding to FAD, flavin-adenine dinucleotide, the coenzyme or the prosthetic group of various flavoprotein oxidoreductase enzymes, in either the oxidized form, FAD, or the reduced form, FADH2.
Identifier: GO:0050660
Synonyms: FAD or FADH2 binding; flavine-adenine dinucleotide binding
Parent terms: is a nucleotide binding; is a anion binding
Child terms with annotated genes: FAD binding (31)
Aspect: molecular function
Evidence codes: IBA biological aspect of ancestor; IEA electronic annotation; ISS sequence or structural similarity

Genes annotated directly (3):
- emb-8 (NADPH--cytochrome P450 reductase): enables, IBA; IEA
- fre-1 (NADPH-dependent diflavin oxidoreductase 1): enables, IBA; IEA
- wah-1 (Pyr_redox_2 domain-containing protein): enables, ISS PMID:12446902

Genes annotated directly: enables, IEA (39):
- acdh-1 (Short/branched chain specific acyl-CoA dehydrogenase, mitochondrial)
- acdh-10 (putative medium-chain specific acyl-CoA dehydrogenase 10, mitochondrial)
- acdh-12 (Very long-chain specific acyl-CoA dehydrogenase, mitochondrial)
- acdh-13 (Acyl-CoA dehydrogenase family member 9, mitochondrial)
- acdh-2 (Acyl-CoA dehydrogenase/oxidase N-terminal domain-containing protein;Acyl-CoA_dh_N domain-containing protein;Short/branched chain specific acyl-CoA dehydrogenase, mitochondrial)
- acdh-3 (Short/branched chain specific acyl-CoA dehydrogenase, mitochondrial)
- acdh-4 (Short/branched chain specific acyl-CoA dehydrogenase, mitochondrial)
- acdh-7 (Medium-chain specific acyl-CoA dehydrogenase, mitochondrial)
- acdh-8 (medium-chain acyl-CoA dehydrogenase)
- acdh-9 (Isobutyryl-CoA dehydrogenase, mitochondrial)
- acds-10 (Acyl-CoA dehydrogenase family member 11)
- ads-1 (Alkyldihydroxyacetonephosphate synthase)
- C15B12.1 (Putative sarcosine oxidase)
- C15B12.8 (sarcosine oxidasee (formaldehyde-forming))
- C45G9.2 (putative tRNA-dihydrouridine synthase-like protein C45G9.2)
- chdh-1 (Glucose-methanol-choline oxidoreductase N-terminal domain-containing protein)
- coq-6 (Ubiquinone biosynthesis monooxygenase COQ6, mitochondrial)
- dhcr-24 (Delta(24)-sterol reductase;Delta(24)-sterol reductase homolog dhcr-24)
- dhgd-1 (D-2-hydroxyglutarate dehydrogenase, mitochondrial)
- dus-2 (DRBM domain-containing protein)
- F15E6.6 (Xanthine dehydrogenase)
- F36A2.2 (tRNA-dihydrouridine(16/17) synthase)
- fmo-1 (Flavin-containing monooxygenase)
- fmo-2 (Flavin-containing monooxygenase)
- fmo-3 (Flavin-containing monooxygenase)
- fmo-4 (Flavin-containing monooxygenase)
- fmo-5 (Flavin-containing monooxygenase)
- gad-3 (putative aldehyde oxidase gad-3)
- ivd-1 (Isovaleryl-CoA dehydrogenase, mitochondrial)
- kmo-1 (Kynurenine 3-monooxygenase)
- mtcu-2 (Protein MTO1 homolog, mitochondrial)
- sdha-1 (Succinate dehydrogenase)
- sdha-2 (Succinate dehydrogenase)
- trxr-1 (Thioredoxin reductase 1;thioredoxin-disulfide reductase)
- trxr-2 (putative glutathione reductase 2)
- W07E11.1 (glutamate synthase (NADH))
- xdh-1 (xanthine dehydrogenase)
- Y37E11B.5 (tRNA-dihydrouridine(47) synthase)
- Y7A5A.1 (Delta(24)-sterol reductase)

Genes annotated directly: enables, IEA; IBA (17):
acdh-5, acdh-6, acox-1.1, acox-1.2, acox-1.3, acox-1.4, acox-1.5, acox-1.6, C01H6.4, C46H11.2, dld-1, etfa-1, F32D8.12, F54D5.7, gsr-1, lsd-1, spr-5

Genes annotated directly: enables, IBA (4):
- acox-3 (Acyl-coenzyme A oxidase acox-3)
- F56C11.3 (Sulfhydryl oxidase)
- mtrr-1 (Methionine synthase reductase)
- T26C12.1 (2-hydroxyacyl-CoA lyase 2)

Further genes annotated to more specific terms (13):
- cblc-1 (MMACHC-like protein)
- daao-1 (D-amino-acid oxidase)
- ddo-1 (D-aspartate oxidase 1;FAD dependent oxidoreductase domain-containing protein)
- ddo-2 (D-aspartate oxidase 2)
- ddo-3 (D-aspartate oxidase 3)
- ero-1 (Endoplasmic oxidoreductin;Endoplasmic reticulum oxidoreductin-1)
- hpo-19 (NADH-cytochrome b5 reductase)
- kmo-2 (FAD-binding domain-containing protein)
- mthf-1 (putative methylenetetrahydrofolate reductase (NADPH))
- prdh-1 (Proline dehydrogenase 1, mitochondrial)
- sqrd-1 (FAD/NAD(P)-binding domain-containing protein;Pyr_redox_2 domain-containing protein;Sulfide:quinone oxidoreductase, mitochondrial)
- T05H4.4 (NADH-cytochrome b5 reductase)
- Y9C9A.16 (Sulfide:quinone oxidoreductase, mitochondrial)
